Gene list: ER to Golgi vesicle-mediated transport (GO:0006888)
Species: Danio rerio
Database: FishEnrichr library GO Biological Process 2018
Set type: genes annotated to a Gene Ontology biological process

Genes (51):
arcn1a, arcn1b, arfgap2, arfgap3, copb1, copb2, cope, ergic1, ergic2, ergic3, gosr1, gosr2, kdelr3, lman1, lman2, lman2lb, mia2, mia3, nrbp1, nrbp2a, nrbp2b, rab1aa, rab1ab, rab30, rab33a,
rab43, sar1ab, scfd1, sec22bb, sec23a, sec23b, sec31a, sec31b, si:ch211-225b10, si:ch211-255i20, tbc1d20, tex261, tmed10, tmed9, trappc1, trappc3, trappc4, trappc5, trappc6b, trappc8, vti1a, vti1b, yif1a, yif1b, zgc:101559,
zw10
